GO term: membrane fission
Species: Saccharomyces cerevisiae S288C
Database: Gene Ontology annotations
Description: A process that is carried out at the cellular level which results in the separation of a single continuous membrane into two membranes.
Identifier: GO:0090148
Synonyms: membrane scission
Parent terms: is a membrane organization
Child terms with annotated genes: mitochondrial membrane fission (1); vesicle scission (1)
Aspect: biological process
Evidence codes: IDA direct assay; IGI genetic interaction; IMP mutant phenotype

Genes annotated directly (5):
- VPS1 (dynamin-like GTPase VPS1): involved in, IDA (part of retrograde transport, endosome to Golgi) PMID:42477131; IMP (part of retrograde transport, endosome to Golgi) PMID:42477131
- DNM1 (dynamin-related GTPase DNM1): acts upstream of or within, IMP PMID:39920277
- VPS4 (AAA family ATPase VPS4): involved in, IMP PMID:19234443; IGI with SGD:S000217944 PMID:30573630
- ATG18 (phosphoinositide binding protein ATG18): acts upstream of or within, IDA (occurs in fungal-type vacuole) PMID:29030482; IGI with HSV2, ATG21 (occurs in fungal-type vacuole) PMID:29030482
- HSV2 (phosphatidylinositol-3,5-bisphosphate binding protein HSV2): acts upstream of or within, IGI with ATG18, VPS5 (occurs in fungal-type vacuole) PMID:42135946

Complexes and other annotated entities (3):
- ESCRT-III complex: involved in, IGI with VPS4 PMID:30573630
- RVS161 (amphiphysin-like protein RVS161): acts upstream of or within, IDA PMID:36435193
- VPS4 complex: involved in, IMP PMID:19234443

Further genes annotated to more specific terms (1):
- MFI2 (Mfi2p)
